Organism: Xenopus laevis
Source: Alliance of Genome Resources disease annotations
Evidence codes: IEA electronic annotation

Associated genes (2):
- nhs.L (NHS actin remodeling regulator L homeolog): implicated via orthology, IEA based on NHS (Hsa)
- nhs.S (NHS actin remodeling regulator S homeolog): implicated via orthology, IEA based on NHS (Hsa)

Disease: Nance-Horan syndrome
A syndrome that has material basis in mutation in the NHS gene on chromosome Xp22 and is characterized by congenital cataract leading to profound vision loss, characteristic dysmorphic features and dental anomalies.
Identifier: DOID:0060599
Synonyms: cataract-dental syndrome; Mesiodens-Cataract syndrome; NHS; X-linked cataract, with Hutchinsonian teeth
Parent terms: is a X-linked dominant disease; is a syndrome; is a cataract; is a Tooth Abnormalities
